Relations of Homo sapiens COL4A4 in curated interaction databases, through Pathway Commons

COL4A4 interacts with ANTXR2 (HPRD) [PMID 11683410]; CD93 (HPRD) [PMID 9136074]; DCN (HPRD) [PMID 10382266]; FBLN2 (HPRD) [PMID 7500359]; FGD6 (IntAct/BioGRID) [PMID 32203420]; FN1 (HPRD) [PMID 3997552]; HABP2 (HPRD) [PMID 1724753]; HNRNPM (IntAct/BioGRID) [PMID 30021884]; KLK6 (IntAct) [PMID 12878203]; LAIR2 (BioGRID) [PMID 33961781]; MATN2 (HPRD) [PMID 12180907]; MMP9 (HPRD) [PMID 9878537]; MTDH (BioGRID) [PMID 22199357]; OSM (HPRD) [PMID 11711546]; PLOD1 (BioGRID) [PMID 33961781]; PRNP (BioGRID) [PMID 36543142]; SAA1 (HPRD) [PMID 8995276]; SAA2 (HPRD) [PMID 8995276]; SERPINE2 (HPRD) [PMID 8006028]; TGFBI (HPRD) [PMID 11867580]; TGOLN2 (BioGRID) [PMID 35696571].
COL4A4 is in a complex with COL4A3 (IntAct) [PMID 1916105, 14681455, 17876790]; COL4A5 (IntAct) [PMID 1916105, 14681455, 17876790].